GO term: regulation of developmental pigmentation
Species: Danio rerio
Database: Gene Ontology annotations
Description: Any process that modulates the frequency, rate or extent of the developmental process that results in the deposition of coloring matter in an organism.
Identifier: GO:0048070
Synonyms: regulation of pigmentation during development
Parent terms: is a regulation of pigmentation
Regulates: regulates developmental pigmentation
Child terms with annotated genes: regulation of eye pigmentation (1); negative regulation of developmental pigmentation (1); positive regulation of developmental pigmentation (2)
Aspect: biological process
Evidence codes: IMP mutant phenotype

Genes annotated directly (5):
- ednrba (endothelin receptor type Ba): acts upstream of or within, IMP PMID:23821036
- bmp7b (bone morphogenetic protein 7b): acts upstream of or within, IMP PMID:35372349
- scarb1 (scavenger receptor class B, member 1): acts upstream of or within, IMP PMID:36931457
- ltk (leukocyte receptor tyrosine kinase): acts upstream of or within, IMP PMID:23821036 | involved in, IMP PMID:18369445
- csf1ra (colony stimulating factor 1 receptor, a): acts upstream of or within, IMP PMID:31932352

Further genes annotated to more specific terms (4):
gdf6a h2az2a hps5 tfec
